thymus blood vessel
Mus musculus, Alliance of Genome Resources curated wild-type expression

Identifier: EMAPA:38227
Parent terms: is a blood vessel; part of thymus
Aspect: anatomical structure

Genes expressed here (2):
- Ihh (Indian hedgehog): (TS28, immunohistochemistry) PMID:10981962
- Bpifa1 (BPI fold containing family A, member 1): (TS28, RNA in situ) PMID:11396972
